# GRAMD1A

Organism: Homo sapiens
Source: miEAA, miRTarBase mature

microRNAs (8):
hsa-miR-106b-5p hsa-miR-130b-3p hsa-miR-17-5p hsa-miR-20a-5p hsa-miR-20b-5p hsa-miR-519d-3p hsa-miR-7-5p hsa-miR-93-5p
